mRNA 3'-end processing by stem-loop binding and cleavage
Xenopus tropicalis, Gene Ontology annotations

Any mRNA 3'-end processing that involves the binding to and cleavage of a stem-loop structure. For example, histone mRNAs contain a highly conserved stem-loop sequence at the 3' end of the mRNA with a 6 base pairs (bp) stem and a 4-nt loop. The mRNA is cleaved between these two elements, after the fourth or fifth nucleotide, which is typically an adenosine.

Identifier: GO:0006398
Parent terms: is a histone mRNA metabolic process; is a mRNA 3'-end processing
Aspect: biological process
Evidence codes: IBA biological aspect of ancestor; IEA electronic annotation

Genes annotated directly (2):
- cpsf3 (cleavage and polyadenylation specific factor 3): acts upstream of or within, IEA | involved in, IBA
- cpsf2 (cleavage and polyadenylation specific factor 2): acts upstream of or within, IEA | involved in, IBA

Genes annotated directly: involved in, IBA (6):
fip1l1, LOC100487104, LOC105948070, lsm10, lsm11, slbp
